Set: Long Eyelashes
Species: Homo sapiens
Database: Harmonizome dataset DisGeNET Gene-Phenotype Associations
Description: Mid upper eyelash length >10 mm or increased length of the eyelashes (subjective). (Human Phenotype Ontology, HP_0000527)
Link: https://www.disgenet.org/browser/0/1/0/C1853738
Set type: phenotype
Association: gene-phenotype associations curated from genetic association studies
Measurement: genetic association by data aggregation from genome-wide association and other genetic association studies

Genes (83):
ARID2, NIPBL, FRMD4A, GMNN, PACS1, TMCO1, KMT2A, SOX11, KMT2D, FGF5, MAB21L1, BRCA1, OTUD6B, DENND5A, KCNK4, DPF2, LTBP3, MAN1B1, SMARCA2, ARHGEF2, SLC6A9, UTP23, EGFR, SRCAP, RUSC2,
MGAT2, KCNH1, ROR2, ATP6V1B2, SMC1A, ORC1, CTDP1, PPM1B, NAA10, DVL1, KCNJ8, WNT5A, FBXO11, SHANK3, NACC1, ABCC9, IRF2BPL, FBN1, SMARCA4, NOTCH2, HDAC8, SMARCB1, SETD5, CAMKMT, CLP1,
TCF4, RAD21, SMARCC2, EP300, TENT5A, SMC3, RAP1B, SOX4, RAP1A, RPS23, FZD2, TAF6, ZNF292, KDM6A, PREPL, MAB21L2, TBX4, SMARCE1, CREBBP, VPS33A, PNPLA6, TMEM94, PUF60, NXN, AFF4,
VPS13B, ARID1B, VARS1, DVL3, ARID1A, TAF1, MOGS, SLC3A1
